adenylate cyclase-inhibiting adrenergic receptor signaling pathway
Macaca mulatta, Gene Ontology annotations

An adenylate cyclase-inhibiting G protein-coupled receptor signaling pathway initiated by a ligand binding to an adrenergic receptor, and ending with the regulation of a downstream cellular process.

Identifier: GO:0071881
Synonyms: adrenergic receptor, adenylate cyclase inhibiting pathway; adrenergic receptor, adenylyl cyclase inhibiting pathway
Parent terms: is a adenylate cyclase-inhibiting G protein-coupled receptor signaling pathway; is a adrenergic receptor signaling pathway
Aspect: biological process
Evidence codes: IBA biological aspect of ancestor; IEA electronic annotation; ISS sequence or structural similarity

Genes annotated directly (4):
- ADRA2A (adrenoceptor alpha 2A): involved in, IBA; IEA
- ADRA2B (adrenoceptor alpha 2B): involved in, IBA; IEA
- ADRB2 (adrenoceptor beta 2): involved in, IEA; ISS
- ADRA2C (adrenoceptor alpha 2C): involved in, IBA
